Organism: Mus musculus
Source: miEAA, miRBase Cluster precursor

microRNAs (2):
mmu-mir-211 mmu-mir-6416

microRNA set: chr7 64205806 64250099
